Gene group: Signal peptide peptidase like family (SPPL)
Species: Homo sapiens
Database: HGNC gene groups
Description: References: PMID:19189970.
Identifier: HGNC group 3619
Parent terms: subgroup of Peptidase family A22

Members (5):
HM13, SPPL2A, SPPL2C, SPPL2B, SPPL3
